GOBP_DNA_REPLICATION_INITIATION
Homo sapiens, MSigDB 2026.2.Hs, GO biological process

DNA replication initiation

Exact source: GO:0006270

Members (39):
MCM6, GMNC, CDC34, RBX1, CDT1, POLA2, CUL4A, ORC6, MCM5, GMNN, ORC5, CDC45, DDB1, NOC3L, CUL4B, PRIM2, KAT7, ORC4, GINS3, MCM7, TICRR, MCM2, ORC3, PURA, RPA4,
PRIM1, MCM3, DTL, MCM10, ORC1, NBN, POLA1, LRWD1, MCM4, CDC6, WRNIP1, TOPBP1, ORC2, MCIDAS
